sensillum
Caenorhabditis elegans, WormEnrichr library Anatomy AutoRIF

Set type: genes linked to the term through PubMed papers that mention both

Genes (42):
acr-16 acr-18 avr-14 bar-1 ccpp-1 ced-10 che-3 cil-7 daf-10 daf-11 daf-6 dop-2 dpy-11 dpy-18 dyf-6 egl-19 egl-5 hlh-17 hsp-90 klp-11 lin-12 lin-22 mab-20 mab-5 mig-2
osm-1 osm-6 pal-1 plx-1 pvf-1 qua-1 smp-1 sqt-1 unc-103 unc-116 unc-2 unc-29 unc-40 unc-5 unc-6 unc-7 vab-3
